Organism: Candida parapsilosis CDC317
Source: Gene Ontology annotations
Aspect: biological process
Evidence codes: IEA electronic annotation

Genes annotated directly (2):
- CPAR2_403020 (Zn(2+) transporter): acts upstream of or within, IEA
- CPAR2_500330 (uncharacterized protein): acts upstream of or within, IEA

GO term: intracellular zinc ion homeostasis
A homeostatic process involved in the maintenance of a steady state level of zinc ions within a cell.
Identifier: GO:0006882
Synonyms: cellular zinc ion homeostasis
Parent terms: is a intracellular monoatomic cation homeostasis; is a inorganic ion homeostasis
